Organism: Rattus norvegicus
Source: Rat Genome Database disease ontology annotations
Evidence codes: ISO sequence orthology

Genes annotated directly (1):
- Prepl (prolyl endopeptidase-like): ISO from OMIM; ISO from ClinVar PMID:16199547

Disease: congenital myasthenic syndrome 22
A congenital myasthenic syndrome characterized by neonatal hypotonia, neonatal feeding problems, and nasal dysarthria and that has material basis in homozygous or compound heterozygous mutation in the PREPL gene on chromosome 2p21.
Identifier: DOID:0080587
Synonyms: CMS22; PREPL DEFICIENCY
Parent terms: is a autosomal recessive disease; is a congenital myasthenic syndrome
